Therapeutic Target Database, discontinued target

Drugs by highest clinical status
Discontinued in Phase 3: DG031 (inhibitor)
Discontinued in Phase 2: GSK2190915 (inhibitor); AM103 (inhibitor); GSK2190914 (inhibitor)
Discontinued in Phase 1: AZD4769 (inhibitor)
Terminated: A-93178 (modulator)
Investigative: L-671,480 (inhibitor); L-689,037 (inhibitor)

Function: Required for leukotrienebiosynthesis by ALOX5 (5- lipoxygenase). Anchors ALOX5 to the membrane. Binds arachidonic acid, and could play an essential role in the transfer of arachidonic acid to ALOX5. Binds to MK-886, a compound that blocks the biosynthesis of leukotrienes.
Synonyms: MK-886-binding protein; FLAP; ALOX5AP
Gene: ALOX5AP
Target: Arachidonate 5-lipoxygenase activating protein (FLAP)
